Disease: mast syndrome
Species: Homo sapiens
Database: GenCC gene-disease validity submissions
Identifier: MONDO:0009568

Genes (1):
- SPG21 (SPG21 abhydrolase domain containing, maspardin): limited (autosomal recessive, Ambry Genetics); strong (autosomal recessive, Labcorp Genetics (formerly Invitae)) PMID:11113139 PMID:14564668; supportive (autosomal recessive, Orphanet); strong (autosomal recessive, PanelApp Australia) PMID:14564668 PMID:24451228
